GO0030593 neutrophil chemotaxis
Mus musculus, miEAA, miRWalk GO mature

microRNAs (11):
- mmu-miR-122-5p
- mmu-miR-541-5p
- mmu-miR-124-3p
- mmu-miR-146a-5p
- mmu-miR-758-3p
- mmu-miR-149-5p
- mmu-miR-340-5p
- mmu-miR-362-5p
- mmu-miR-136-5p
- mmu-miR-15a-5p
- mmu-miR-301b-3p
